vacuolar membrane
Canis lupus familiaris, Gene Ontology annotations

The lipid bilayer surrounding the vacuole and separating its contents from the cytoplasm of the cell.

Identifier: GO:0005774
Parent terms: is a bounding membrane of organelle; part of vacuole
Child terms with annotated genes: autophagosome membrane (42); vacuolar proton-transporting V-type ATPase complex (31); PAS complex (3); Ragulator complex (8); lytic vacuole membrane (238)
Aspect: cellular component
Evidence codes: IBA biological aspect of ancestor; IEA electronic annotation

Genes annotated directly: located in, IEA (15):
- ABCC13 (ATP binding cassette subfamily C member 13)
- ATP6V0C (ATPase H+ transporting V0 subunit c)
- CTNS (cystinosin, lysosomal cystine transporter)
- LMBRD1 (LMBR1 domain containing 1)
- MTMR2 (myotubularin related protein 2)
- NAPA (NSF attachment protein alpha)
- NAPB (NSF attachment protein beta)
- NAPG (NSF attachment protein gamma)
- SLC22A17 (solute carrier family 22 member 17)
- SLC32A1 (solute carrier family 32 member 1)
- SLC36A1 (solute carrier family 36 member 1)
- TMEM138 (transmembrane protein 138)
- VMP1 (vacuole membrane protein 1)
- VPS4A (vacuolar protein sorting 4 homolog A)
- WDR59 (WD repeat domain 59)

Genes annotated directly: is active in, IBA | located in, IEA (5):
ABCB6, WDR24, NPRL2, SLC36A2, SLC36A4

Further genes annotated to more specific terms (286):
SNAP29, SLC66A1, RNF167, CHMP2B, A0A8I3Q620, RRAGA, CYB561, VMA22, VAMP8, LAMP1, GAA, WIPI2, AP5B1, FFAR4, RNF13, SEC13, OSBPL11, ATP6V0A2, TFE3, CHMP1A, SLC29A3, A0A8I3QCF9, TSPAN1, SLC30A10, SLC46A3,
LAMP5, VTI1B, SLC2A6, RAB2A, FLCN, MARCHF1, GPR143, ATP6V1D, GBA1, LITAFD, GPR137B, MROH1, RAB39B, GLMP, BORCS5, OSBPL9, ARL8A, SLC37A3, DLA-DRB1, ATP6V1C1, LAPTM5, PIKFYVE, MEAK7, VMA12, VPS18,
VPS33B, MFSD12, CHMP2A, MTOR, ATP6AP2, TM6SF1, ATG9A, ATP1A1, RNF183, TM9SF1, TMEM9B, RAB30, LAMP3, VOPP1, A0A8I3PBX9, RHEB, WIPI1, CD68, TM4SF5, HPS6, ULK1, SPPL2B, ATP6V1F, SLC30A2, SLC12A9,
SLC35F6, LAMTOR2, MCOLN1, SPAG9, RRAGD, NPC1, CLCN7, TMEM150B, P2RX4, MAPKAP1, CYB561A3, SLC26A11, CD1D, LAMP2, MAP1LC3C, ATP1B1, KCNK6, MFSD8, ITFG2, TEX264, TRIM23, CHMP4A, GABARAP, CYBRD1, SLC17A5,
LAMTOR1, VAMP7, HPS4, LRRC8A, LAPTM4B, HGSNAT, PIP4P2, HLA-DOA, FIG4, ATP6V0A1, ARL8B, VPS41, ATP13A2, B2M, ATP6V1E1, RAB24, MITF, ATP6V1H, M6PR, SLC38A9, ABHD6, SLC45A1, PRMT1, VPS33A, CLN5,
ABCD1, MARCHF2, A0A8I3MXE7, RRAGB, TPCN1, SYT7, TPCN2, SLC30A3, ARF5, RAB12, A0A8I3N4V5, TMBIM1, TSC1, TMEM79, A0A8I3RXC8, RRAGC, SPPL2C, LITAF, SLC39A8, ENTPD4, TCIRG1, A0A8I3NLV3, ATG16L1, ATP6V1A, SAR1A,
RNASEK, SLC17A9, MYO7A, A0A8I3PF02, OCLN, VPS16, TMEM45B, TFEB, PLEKHM2, RAB44, SPNS1, ATP6V1G3, SORT1, AP5M1, FNIP1, SLC39A14, WDR81, ATP6AP1, LOC119869278, ATP6V0D1, TMEM106B, PPT1, TECPR1, HLA-DQB2, CD63,
SCARB2, A0A8I3P4A1, MFSD1, SLC7A11, LAMTOR3, CLCN3, SLC30A4, ATP6V0A4, TMEM59, A0A8I3QZI7, FNIP2, SAR1B, A0A8I3NAN5, RILP, ACP2, PLEKHM1, RAB7A, CALCOCO2, DEPDC5, CDIP1, DLA-DQA1, OSBPL10, WDR41, ABCA5, ZFYVE26,
STX17, ATG12, SLC49A4, PLA2G4E, LAPTM4A, CHMP4C, CLCN4, TSC2, LOC102156380, NEU3, ABCB9, UVRAG, ELAPOR1, STXBP2, VPS11, LRRC8E, PIP4P1, LAMTOR4, RAB39A, KICS2, CLN3, CLCN6, ATRAID, BORCS8, A0A8I3PBP9,
CUBN, GPR137, GPR137C, ATP6V0E1, ATP6V1E2, LAMTOR5, RB1CC1, SLC38A7, ATP6V1G1, TAB2, HLA-DMB, NKG7, SESN2, YKT6, CHMP7, TMEM165, A0A8I3N7J8, LOC100683203, RAB2B, SLC15A4, RPTOR, TBC1D7, BRI3, STARD3NL, MCOLN3,
LOC102152234, OSTM1, VAC14, RMC1, SLC48A1, ATP6V1G2, ATP6V1B2, WDFY3, A0A8I3PSX8, A0A8I3PTF6, TMEM9, SLC11A1, A0A8I3N6N7, VPS13A, SLC11A2, LRBA, A0A8I3PB96, ATP6V0D2, PI4K2B, ATP10B, TMEM192, NEU1, RUBCNL, MARCHF8, MLST8,
ATP6V1C2, CHMP3, HLA-DMA, SZT2, ATG4B, PI4K2A, STARD3, A0A8I3P6S7, ITM2C, MIOS, SPPL2A
